Gene set: Eye Hemorrhage (MP:0006203)
Species: Mus musculus
Database: Enrichr library KOMP2 Mouse Phenotypes 2022
Set type: genes associated with a phenotype
Resource: https://www.mousephenotype.org/

Genes (40):
- Ube3b (ubiquitin protein ligase E3B)
- Dnase1l2 (deoxyribonuclease 1-like 2)
- Pld4 (phospholipase D family member 4)
- Vstm2a (V-set and transmembrane domain containing 2A)
- Tmem145 (transmembrane protein 145)
- Ino80c (INO80 complex subunit C)
- Rbp4 (retinol binding protein 4, plasma)
- Nsg1 (neuron specific gene family member 1)
- Cd109 (CD109 antigen)
- Zhx3 (zinc fingers and homeoboxes 3)
- Csmd3 (CUB and Sushi multiple domains 3)
- Nhlh2 (nescient helix loop helix 2)
- Neurl4 (neuralized E3 ubiquitin protein ligase 4)
- Tmem163 (transmembrane protein 163)
- Adgrl4 (adhesion G protein-coupled receptor L4)
- Dzank1 (double zinc ribbon and ankyrin repeat domains 1)
- Inpp5e (inositol polyphosphate-5-phosphatase E)
- Ryk (receptor-like tyrosine kinase)
- M6pr (mannose-6-phosphate receptor, cation dependent)
- Eif4ebp3 (eukaryotic translation initiation factor 4E binding protein 3)
- Spp1 (secreted phosphoprotein 1)
- Ablim1 (actin-binding LIM protein 1)
- Vcan (versican)
- Pus1 (pseudouridine synthase 1)
- Sox21 (SRY (sex determining region Y)-box 21)
- Cd36 (CD36 molecule)
- Svep1 (sushi, von Willebrand factor type A, EGF and pentraxin domain containing 1)
- Ucp1 (uncoupling protein 1 (mitochondrial, proton carrier))
- Map3k9 (mitogen-activated protein kinase kinase kinase 9)
- Lyplal1 (lysophospholipase-like 1)
- Khsrp (KH-type splicing regulatory protein)
- Adamts1 (ADAM metallopeptidase with thrombospondin type 1 motif 1)
- Awat2 (acyl-CoA wax alcohol acyltransferase 2)
- Atp1b1 (ATPase, Na+/K+ transporting, beta 1 polypeptide)
- Adig (adipogenin)
- Pfkfb4 (6-phosphofructo-2-kinase/fructose-2,6-biphosphatase 4)
- Clec5a (C-type lectin domain family 5, member a)
- Kdm3a (lysine (K)-specific demethylase 3A)
- Diaph3 (diaphanous related formin 3)
- Ypel3 (yippee like 3)
